Organism: Homo sapiens
Source: Harmonizome dataset Reactome Pathways 2024
Set type: pathway
Association: protein-pathway associations from curated pathways
Measurement: association by literature curation

Genes (94):
AURKAIP1 CHCHD1 DAP3 ERAL1 GADD45GIP1 GFM1 GFM2 KGD4 MRPL1 MRPL10 MRPL11 MRPL12 MRPL13 MRPL14 MRPL15 MRPL16 MRPL17 MRPL18 MRPL19 MRPL2 MRPL20 MRPL21 MRPL22 MRPL23 MRPL24
MRPL27 MRPL28 MRPL3 MRPL30 MRPL32 MRPL33 MRPL34 MRPL35 MRPL36 MRPL37 MRPL38 MRPL39 MRPL4 MRPL40 MRPL41 MRPL42 MRPL43 MRPL44 MRPL45 MRPL46 MRPL47 MRPL48 MRPL49 MRPL50 MRPL51
MRPL52 MRPL53 MRPL54 MRPL55 MRPL57 MRPL58 MRPL9 MRPS10 MRPS11 MRPS14 MRPS15 MRPS16 MRPS17 MRPS18A MRPS18B MRPS18C MRPS2 MRPS21 MRPS22 MRPS23 MRPS24 MRPS25 MRPS26 MRPS27 MRPS28
MRPS30 MRPS31 MRPS33 MRPS34 MRPS35 MRPS5 MRPS6 MRPS7 MRPS9 MRRF MTFMT MTIF2 MTIF3 MTRF1L OXA1L PTCD3 RPS12 TSFM TUFM

Gene list: Mitochondrial translation
The chemical reactions and pathways resulting in the formation of a protein in a mitochondrion. This is a ribosome-mediated process in which the information in messenger RNA (mRNA) is used to specify the sequence of amino acids in the protein; the mitochondrion has its own ribosomes and transfer RNAs, and uses a genetic code that differs from the nuclear code. (Gene Ontology, GO_0032543)
Link: https://reactome.org/PathwayBrowser/#/R-HSA-5368287
